Organism: Homo sapiens
Source: Enrichr library Rare Diseases AutoRIF ARCHS4 Predictions
Set type: genes associated with a disease
Resource: https://amp.pharm.mssm.edu/geneshot/

Genes (200):
ABCA7, ABTB1, ACSL1, ADAM8, ADCY7, ADGRE2, ADGRE5, AKNA, ALOX5, AOAH, AP5B1, APBB1IP, APOBR, AQP9, ARAP1, ARHGAP25, ARHGAP27, ARHGAP30, ARHGAP4, ARHGAP45, ARHGAP9, ARHGEF1, ARHGEF2, ARRB2, ATG16L2,
BCL3, C5AR1, CCDC88B, CCR1, CD4, CD53, CDC42SE1, CFP, CHST11, CHST15, CORO1A, CSF2RB, CSK, CTDSP1, CTSS, CYBA, CYTH1, CYTH4, DOCK2, DOCK8, DOK3, DPEP2, EFHD2, EHBP1L1, EHD1,
ELF4, ELL, EMILIN2, EVI2B, FBRS, FERMT3, FGR, FMNL1, GBP2, GMIP, GNAI2, GPSM3, GRK2, GRK6, GRN, HCK, HCLS1, HK3, HLA-A, HLA-B, HLA-C, HLA-E, ICAM3, IKZF1, IL10RA,
IL17RA, IL4R, IL6R, IRAK3, IRF1, IRF5, ITGAX, KLF13, LAPTM5, LCP1, LCP2, LGALS9, LILRA6, LILRB2, LILRB3, LITAF, LRCH4, LRRC25, LSP1, LYN, MAN2B1, MAPKAPK2, MCL1, MGAT1, MOB3A,
MPEG1, MX2, MYD88, MYO1F, MYO1G, MYO9B, NADK, NBEAL2, NCF1, NCF1B, NCF1C, NCF2, NCF4, NCKAP1L, NFAM1, NFKB2, NINJ1, NLRC5, NOD2, NRROS, OGFR, OSCAR, PARP10, PARP14, PARVG,
PIK3AP1, PIK3CD, PIK3R5, PILRA, PLCB2, PLEKHO2, PPM1M, PPP1R18, PPP6R1, PRKCD, PRMT2IP, PTAFR, PTK2B, PTPN6, PTPRC, RAC2, RASAL3, RASSF5, RELB, RELT, RHOG, RIN3, RNF149, RNF19B, RPS6KA1,
SASH3, SBNO2, SECTM1, SELPLG, SH3BP1, SHKBP1, SIGLEC5, SIGLEC9, SIPA1, SIRPB1, SLC15A3, SMAP2, SPI1, SQOR, STAT5A, STAT6, STK40, STX11, STXBP2, SUN2, SYK, TAP1, TBXAS1, TCIRG1, TEP1,
TFEB, TGFB1, THEMIS2, TLN1, TLR2, TLR4, TLR8, TMEM127, TNFAIP2, TNFRSF14, TNFRSF1B, TNIP1, TRIM25, TYK2, TYMP, UNC13D, UNC93B1, VASP, VAV1, VSIR, WAS, WIPF1, XPO6, ZC3H12A, ZDHHC18

Set: Acute promyelocytic leukemia
